Factor: mep-1 (MOG interacting and ectopic P-granules protein 1)
Organism: Caenorhabditis elegans
Source: GTRD 18.06 (part 2 of 2)
Method: at least one ChIP-seq meta-cluster of the factor in the promoter, -1000 to +100 bp from the transcription start site

Bound genes, continued:
K02B2.37, K02B9.6, K02B9.9, K02C4.2, K02C4.5, K02C4.7, K02C4.8, K02D10.1, K02D10.3, K02D10.4, K02D10.8, K02D7.8, K02D7.t1, K02E2.11, K02F2.11, K02F2.5, K02F2.8, K02F3.2, K02G10.14, K02G10.9, K03B8.18, K03B8.t1, K03C7.11, K03H1.18, K03H1.19,
K03H9.8, K04A8.t2, K04A8.t3, K04B12.2, K04B12.8, K04C1.2, K04C2.10, K04C2.11, K04C2.8, K04C2.t1, K04C2.t2, K04C2.t3, K04D7.17, K04F10.1, K04F10.3, K04F10.7, K04G11.8, K04G2.15, K04G7.1, K05C4.2, K05C4.7, K05F1.6, K05G3.t1, K06A4.13, K06A4.t1,
K06A5.3, K06G5.6, K06H7.2, K06H7.7, K07A1.19, K07A1.t1, K07A9.5, K07B1.7, K07C10.2, K07C10.5, K07C10.6, K07C10.t1, K07C5.11, K07C5.13, K07C5.2, K07C5.3, K07D4.1, K07D4.2, K07E3.1, K07E3.2, K07E3.4, K07E8.13, K07E8.7, K07H8.14, K08A8.4,
K08B12.6, K08B5.4, K08B5.5, K08B5.t1, K08B5.t2, K08D10.13, K08D12.3, K08D8.6, K08E5.10, K08E5.7, K08E7.11, K08E7.12, K08E7.t1, K08F11.6, K08F11.7, K08F4.14, K08F4.3, K08F9.4, K08H10.14, K08H10.15, K09A11.1, K09A11.t1, K09A9.9, K09C4.10, K09C8.11,
K09C8.t1, K09D9.1, K09E2.3, K09E9.10, K09E9.3, K09E9.4, K09E9.8, K09E9.9, K09F5.9, K09G1.1, K10B2.4, K10B3.5, K10D2.5, K10D3.8, K10G6.10, K10H10.11, K10H10.14, K11C4.6, K11D12.13, K11D2.4, K11D5.2, K11D9.7, K11E4.t2, K11E4.t3, K11G12.6,
K11H12.12, K11H12.13, K11H12.8, K11H12.t1, K11H3.11, K11H3.9, K11H3.t2, K12G11.12, K12H4.5, kars-1, kbp-1, kbp-3, kbp-4, kbp-5, kcmf-1, kel-1, kel-3, kgb-1, kin-1, kin-10, kin-14, kin-20, kin-29, kin-3, kle-2,
klf-1, klp-11, klp-13, klp-15, klp-16, klp-18, klp-19, klp-7, knl-1, knl-2, knl-3, kola-4, krr-1, ksr-2, kup-1, kvs-3, lact-4, lact-9, larp-1, larp-5, lbp-4, lbp-9, lcmt-1, ldh-1, ldp-1,
lea-1, lec-1, lec-12, lec-4, lelo-4, lem-2, lem-3, lem-4, lep-2, let-383, let-391, let-504, let-607, let-630, let-716, let-721, let-858, let-99, lev-11, lev-9, lex-1, lgc-25, lgc-46, lgg-1, lgg-2,
lgg-3, lgl-1, lhgd-1, lias-1, lid-1, lido-13, lido-7, lig-1, lig-4, lim-8, lin-13, lin-14, lin-15B, lin-23, lin-25, lin-28, lin-29, lin-35, lin-36, lin-38, lin-39, lin-4, lin-40, lin-42, lin-45,
lin-46, lin-49, lin-5, lin-53, lin-54, lin-56, lin-61, lin-66, lin-7, lin-9, linc-100, linc-103, linc-105, linc-107, linc-108, linc-118, linc-126, linc-131, linc-135, linc-143, linc-153, linc-167, linc-2, linc-22, linc-27,
linc-33, linc-34, linc-35, linc-43, linc-44, linc-48, linc-50, linc-53, linc-54, linc-60, linc-69, linc-73, linc-78, linc-8, linc-81, linc-82, linc-84, linc-90, linc-91, linc-92, lipl-5, lir-3, lis-1, lit-1, LLC1.120,
lmd-1, lmd-2, lmd-3, lmp-1, lmtr-3, lnp-1, lntl-1, lonp-1, lpd-2, lpd-3, lpd-6, lpd-7, lpd-9, lrk-1, lro-1, lron-10, lron-7, lrpr-1, lsd-1, lsm-1, lsm-6, lst-5, lst-6, lsy-13, lsy-2,
ltd-1, luc-7L3, lys-8, M01E5.3, M01E5.4, M01E5.8, M01E5.t1, M01F1.4, M01F1.9, M01G5.1, M01H9.3, M01H9.4, M01H9.9, M02B7.2, M02D8.3, M02E1.1, M02F4.t1, M02F4.t2, M03C11.3, M03D4.78, M03F4.6, M04B2.11, M04B2.12, M04F3.4, M106.6,
M110.3, M117.11, M117.12, M142.5, M163.11, M163.12, M163.13, M163.15, M163.19, M163.20, M163.t2, M18.6, M28.13, M57.1, M57.t1, M60.6, M70.5, M79.11, M79.14, M79.15, M79.5, M88.10, maa-1, mab-10, mab-20,
maco-1, madd-3, madf-10, madf-11, madf-2, madf-8, maea-1, mafr-1, mag-1, mak-2, malt-1, mam-2, manf-1, mans-1, mans-3, maph-1.1, maph-1.3, marb-1, marc-6, mars-1, mask-1, mat-1, math-33, max-2, mbf-1,
mbk-1, mbk-2, mboa-7, mca-2, mccc-1, mcd-1, mce-1, mcm-10, mcm-2, mcm-3, mcm-3AP, mcm-4, mcm-5, mcm-6, mcm-7, mcrs-1, mdf-1, mdf-2, mdh-1, mdh-2, mdt-1.2, mdt-18, mdt-19, mdt-22, mdt-26,
mdt-6, mdt-9, mec-10, mec-12, mec-6, mef-2, mei-1, meic-1, mek-1, mekk-3, mel-26, mel-28, mel-46, melo-1, melo-2, memb-1, mep-1, mes-2, mes-3, mes-6, mesp-1, met-1, metl-1, metl-2, mev-1,
mex-1, mff-2, mfsd-13.1, mfsd-8.1, mgrn-1, mib-1, mics-1, micu-1, micu-3, mif-1, mif-3, mif-4, mig-15, mig-22, mig-38, mig-5, mir-124, mir-1831, mir-2214, mir-2216, mir-2218.1, mir-2218.2, mir-228, mir-229, mir-230,
mir-253, mir-353, mir-354, mir-42, mir-43, mir-44, mir-47, mir-4920, mir-4932, mir-4936, mir-51, mir-52, mir-53, mir-54, mir-55, mir-5547, mir-5549, mir-5551, mir-5595, mir-56, mir-58.1, mir-64, mir-65, mir-73, mir-74,
mir-75, mir-77, mir-80, mir-8186.2, mir-8192, mir-8196.1, mir-8201, mir-8209, mir-83, mir-90, mis-12, misc-1, mix-1, miz-1, mlc-5, mlcd-1, mlk-1, mlt-7, mma-1, mmad-1, mmcm-1, mml-1, mnat-1, moa-2, moag-4,
mob-2, mob-3, mocs-1, moe-3, mog-1, mog-3, mog-4, mog-5, mogs-1, mom-1, mop-25.1, mpdu-1, mppa-1, mppb-1, mpz-3, mpz-5, mrck-1, mre-11, mrg-1, mrp-2, mrpl-1, mrpl-12, mrpl-15, mrpl-16, mrpl-17,
mrpl-18, mrpl-19, mrpl-20, mrpl-23, mrpl-28, mrpl-32, mrpl-34, mrpl-35, mrpl-36, mrpl-37, mrpl-39, mrpl-40, mrpl-44, mrpl-45, mrpl-47, mrpl-49, mrpl-55, mrpl-9, mrpr-1, mrps-10, mrps-15, mrps-16, mrps-17, mrps-18A, mrps-18B,
mrps-18C, mrps-21, mrps-24, mrps-31, mrps-34, mrps-35, mrps-6, mrps-7, mrps-9, mrt-2, msra-1, mstr-1, mtch-1, mtcu-2, mtg-1, mtm-5, mtm-9, mtss-1, mtx-1, mut-15, mut-16, mut-7, mvb-12, myrf-1, myrf-2,
mys-1, mys-4, nac-1, nac-3, nap-1, nape-1, nars-1, nas-10, nas-29, nasp-2, natb-1, natc-1, nath-10, nbet-1, ncbp-1, ncs-2, ndab-2, ndc-80, ndk-1, ndua-1, ndua-13, ndua-2, ndua-7, ndua-8, ndub-3,
ndub-5, ndub-7, ndub-8, nduc-2, nduf-11, nduf-2.2, nduf-6, nduf-7, nduf-9, ndus-8, nduv-2, nduv-3, ndx-6, ned-8, nefr-1, nfi-1, nfx-1, nfya-1, nfyc-1, ngat-1, nhl-2, nhl-3, nhr-1, nhr-104, nhr-105,
nhr-119, nhr-121, nhr-131, nhr-132, nhr-133, nhr-135, nhr-142, nhr-154, nhr-17, nhr-178, nhr-182, nhr-184, nhr-190, nhr-202, nhr-206, nhr-21, nhr-228, nhr-23, nhr-237, nhr-238, nhr-255, nhr-256, nhr-291, nhr-32, nhr-34,
nhr-35, nhr-42, nhr-47, nhr-48, nhr-49, nhr-50, nhr-56, nhr-57, nhr-58, nhr-64, nhr-65, nhr-68, nhr-78, nhr-79, nhr-8, nhr-80, nhr-85, nhr-87, nhr-90, nhr-97, nhx-5, nifk-1, nipa-1, nipi-3, nkat-3,
nkb-3, nlp-31, nlp-34, nlp-4, nmad-1, nmat-2, nmt-1, noca-1, noca-2, nog-1, nol-10, nol-16, nol-53, nol-56, nol-58, nol-6, nola-3, nono-1, nonu-1, nop-1, nos-3, nosr-1, npp-1, npp-10, npp-12,
npp-13, npp-14, npp-15, npp-18, npp-19, npp-2, npp-20, npp-23, npp-25, npp-3, npp-6, npp-7, npp-8, npp-9, npr-23, nprt-1, nra-2, nra-4, nrd-1, nrde-2, nrde-4, nrsn-1, nse-1, nse-4, nsf-1,
nspa-9, nspc-17, nssp-60, nssp-71, nst-1, nstp-10, nstp-6, nstp-8, nsun-1, nsun-5, ntl-11, ntl-2.1, ntl-2.2, nuaf-1, nucb-1, nucl-1, num-1, nuo-1, nuo-2, nuo-6, nurf-1, nxf-1, nxt-1, nyn-2, oac-54,
oaz-1, obr-4, ocrl-1, oga-1, ogdh-2, ogt-1, ooc-5, orc-1, orc-3, orc-5, osgn-1, osta-3, ostb-1, ostd-1, ostf-4, otub-1, otub-2, paa-1, pab-1, pab-2, pabp-2, paf-2, pafo-1, pak-2, pals-22,
pals-27, pals-31, panl-3, paqr-1, paqr-2, par-2, par-3, par-5, pas-1, pas-2, pas-3, pas-4, pas-6, pas-7, pash-1, pat-4, pat-6, patr-1, pbrm-1, pbs-1, pbs-2, pbs-3, pbs-4, pbs-7, pcaf-1,
pcbd-1, pcca-1, pccb-1, pcf-11, pch-2, pck-1, pck-2, pcm-1, pcmd-1, pcn-1, pcrg-1, pde-12, pdhb-1, pdhk-2, pdi-1, pdi-2, pdi-3, pdi-6, pdp-1, pdr-1, pdtf-1, peb-1, penr-1, pept-1, perm-3,
pes-5, pes-9, pfd-1, pfd-3, pfd-4, pfd-5, pfd-6, pfkb-1.2, pfn-1, pfs-2, pges-2, pghm-1, pgm-2, pgph-3, pha-4, phaf-1, phb-1, phb-2, phf-14, phf-34, phip-1, phka-1, phm-2, pho-9, picd-1,
pid-3, pifk-1A, pifk-1B, pig-1, piga-1, pigb-1, pigm-1, pigx-1, piit-1, pik-1, piki-1, pinn-1, pir-1, pir-2, pisy-1, pitp-1, pix-1, pkc-3, pkg-2, pkhm-2, plc-4, pld-1, plp-1, plp-2, plpp-1.3,
plrg-1, pmk-2, pmlr-1, pmp-2, pmpl-1, pms-2, pmt-1, pmt-2, pnk-1, pnn-1, pnpt-1, pola-1, pold-1, pold-2, pole-1, pole-4, polh-1, popl-1, popl-7, ppcd-1, ppfr-1, ppgn-1, pph-4.1, pph-4.2, pph-5,
ppk-1, ppk-3, ppm-1.A, ppm-1.D, ppm-1.G, ppm-1.H, ppm-2, pptr-2, pqbp-1.1, pqbp-1.2, pqn-18, pqn-20, pqn-21, pqn-27, pqn-39, pqn-41, pqn-42, pqn-51, pqn-53, pqn-59, pqn-68, pqn-70, pqn-71, pqn-80, pqn-87,
praf-3, prcc-1, prel-3, pri-1, pri-2, prk-1, prmt-1, pro-1, pro-3, prp-18, prp-19, prp-21, prp-31, prp-40, prp-8, prp-9, prpf-4, prx-13, prx-14, prx-19, prx-6, pry-1, psd-1, psf-1, psf-2,
psf-3, psme-4, ptl-1, ptp-2, ptpn-22, ptps-1, ptrn-1, puf-12, puf-9, pus-1, pvf-1, pyr-1, qars-1, R01B10.2, R01B10.7, R01E6.19, R01H2.8, R01H5.2, R01H5.t1, R02D3.8, R02D5.24, R02F11.3, R03E1.t1, R03E1.t2, R03E9.7,
R03G5.6, R03G8.4, R04A9.t1, R04B5.5, R04D3.13, R04D3.14, R04D3.t2, R04D3.t3, R04D3.t5, R04E5.13, R04E5.14, R04E5.17, R04E5.9, R04E5.t2, R04E5.t3, R04E5.t6, R04F11.2, R04F11.5, R05D7.2, R05F9.14, R05F9.9, R05G6.4, R05G6.5, R05H11.2, R05H11.4,
R05H5.3, R06C1.10, R06C1.4, R06C1.8, R06F6.12, R06F6.8, R07E4.3, R07E4.5, R07E5.16, R07E5.17, R07E5.7, R07G3.14, R08D7.4, R08D7.8, R08E3.3, R08E3.9, R08F11.1, R09E12.9, R106.8, R107.5, R10D12.13, R10E11.10, R10E11.9, R10E4.1, R10E4.9,
R11.t1, R11.t2, R11.t3, R119.5, R11B5.11, R11B5.12, R11B5.3, R11B5.t1, R11B5.t2, R11E3.1, R11H6.2, R11H6.5, R12C12.13, R12C12.5, R12C12.6, R12C12.7, R12C12.8, R12E2.13, R12E2.17, R12E2.18, R13A5.16, R13A5.7, R13G10.5, R13H8.4, R144.16,
R148.3, R151.11, R151.12, R160.11, R166.2, R166.8, R186.3, R186.8, R193.2, R31.7, R53.11, R53.4, R53.9, R74.11, rab-1, rab-11.1, rab-18, rab-3, rab-39, rab-5, rab-6.2, rab-7, rab-8, rabi-1, rabr-1,
rack-1, rad-23, rad-50, rad-51, rad-54.L, rad-54.L2, rae-1, ragc-1, ran-1, ran-3, ran-4, ran-5, rars-1, rbbp-5, rbc-1, rbc-2, rbd-1, rbf-1, rbg-1, rbg-2, rbg-3, rbm-12, rbm-25, rbm-26, rbm-28,
rbm-3.1, rbm-3.2, rbm-39, rbm-42, rbm-5, rbm-7, rbmx-2, rbpl-1, rbr-2, rbx-1, rbx-2, rcat-1, rcor-1, rde-1, rde-10, rde-2, rde-3, rde-4, rde-8, reps-1, rer-1, ret-1, rfc-2, rfc-4, rfgp-1,
rfgp-2, rfl-1, rfp-1, rft-2, rga-1, rga-2, rga-4, rga-8, rgef-1, rgr-1, rgs-1, rgs-5, rgs-6, rha-1, rheb-1, rhy-1, rib-2, ribo-1, ric-19, ric-7, rict-1, rike-1, ril-1, ril-2, riok-1,
riok-2, riok-3, rmd-2, rme-1, rme-4, rme-6, rme-8, rmh-2, rml-5, rncs-1, rnf-1, rnf-121, rnh-1.0, rnh-2, rnp-2, rnp-6, rnr-1, rocf-1, rom-4, rom-5, romo-1, rop-1, rpa-2, rpac-19, rpb-10,
rpb-11, rpb-12, rpb-3, rpb-4, rpb-5, rpb-6, rpb-7, rpb-8, rpc-1, rpi-2, rpia-1, rpl-10a, rpl-10L, rpl-11.2, rpl-12, rpl-13, rpl-14, rpl-15, rpl-17, rpl-18, rpl-18A, rpl-19, rpl-21, rpl-22, rpl-23,
rpl-23A.2, rpl-24, rpl-26, rpl-27A, rpl-28, rpl-29, rpl-3, rpl-30, rpl-31, rpl-32, rpl-34, rpl-35, rpl-35A, rpl-36, rpl-36A, rpl-37.1, rpl-37A, rpl-38, rpl-39, rpl-4, rpl-41.2, rpl-5, rpl-6, rpl-7, rpl-7A,
rpl-8, rpl-9, rplp-0, rplp-2.1, rplp-2.2, rpn-1, rpn-11, rpn-12, rpn-13, rpn-2, rpn-3, rpn-5, rpn-6.1, rpn-7, rpn-8, rpn-9, rpoa-1, rpoa-12, rpr-1, rps-10, rps-11, rps-12, rps-13, rps-14, rps-15,
rps-15A, rps-17, rps-18, rps-19, rps-2, rps-20, rps-21, rps-23, rps-24, rps-25, rps-26, rps-27, rps-27A, rps-28, rps-29, rps-3, rps-3A, rps-4, rps-5, rps-6, rps-7, rps-8, rps-9, rpsa-1, rpt-1,
rpt-2, rpt-3, rpt-4, rpt-6, rrf-3, rrp-1, rrp-8, rrsr-1, rsa-2, rsd-3, rskd-1, rsl-24D1, rsp-1, rsp-2, rsp-3, rsp-5, rsp-6, rsp-7, rsp-8, rsr-1, rsr-2, rsu-1, rtcb-1, rte-1, rte-2,
rte-4, rtfo-1, rtw-5, rtw-6, rund-1, ruvb-1, ruvb-2, sac-2, sacm-1L, saeg-2, sam-4, sams-3, san-1, sap-140, sar-1, sars-2, sas-4, sas-5, sas-6, sav-1, sax-1, sax-2, sax-7, sbt-1, scav-3,
scav-5, scc-1, scc-2, scc-3, scl-2, sco-1, scpl-3, scpr-1, scyl-1, sdc-1, sdc-2, sdc-3, sdha-1, sdhd-1, sds-22, sdz-35, sec-12, sec-15, sec-16A.1, sec-16A.2, sec-22, sec-24.1, sec-3, sec-31, sec-5,
sec-61.A, sec-61.B, sec-61.G, sec-62, seip-1, sek-3, sel-1, sel-10, sel-12, sel-2, sel-5, sel-9, selt-1.1, sem-5, semo-1, sep-1, serp-1.1, serp-1.2, set-16, set-2, set-21, set-26, set-3, set-4, set-6,
sft-4, sftb-1, sftb-6, sftd-3, sfxn-1.2, sfxn-1.5, sfxn-5, sgt-1, shc-1, shpk-1, simr-1, sin-3, sip-1, sir-2.1, sir-2.2, ska-1, ska-3, skih-2, skn-1, skpt-1, skr-1, skr-16, skr-21, slc-17.2, slc-17.4,
slc-17.6, slc-25A32, slc-25A37, slc-25A42, slc-30A9, slc-36.1, slc-36.4, slc-46A, slcr-46.3, sld-2, slmp-1, slr-2, slrp-1, sls-2.1, sls-2.16, sls-2.17, sls-2.18, sls-2.2, sls-2.4, sls-2.5, sls-2.6, sls-2.7, sls-2.8, sls-2.9, sluh-7,
sly-1, sma-10, sma-2, sma-3, smap-1, smc-3, smc-4, smc-5, smc-6, smcl-1, smg-1, smg-2, smg-8, smgl-1, smgl-2, smn-1, smo-1, smp-1, smr-1, smrd-1, sms-2, smu-1, smu-2, smy-2, smy-3,
sna-3, snap-1, snb-1, snf-1, snf-6, snfc-5, snpc-3.4, snpc-4, snpn-1, snr-1, snr-2, snr-3, snr-4, snr-5, snr-6, snrp-3, snrp-40.1, snt-2, snt-3, snt-4, snu-13, snu-23, snu-66, snx-1, snx-13,
snx-3, snx-6, soc-2, sod-1, sod-2, sod-4, somi-1, sop-2, sop-3, sor-3, sorf-1, spas-1, spat-1, spat-2, spat-3, spc-1, spcs-1, spcs-2, spd-1, spd-2, spd-5, spds-1, spe-39, spe-46, spe-48,
spe-5, spg-7, spgt-1, sph-1, spig-12, spig-16, spig-18, spin-4, spk-1, spn-4, spo-11, spop-1, spot-1, spp-13, spp-14, spp-18, spp-26, spp-5, spr-1, spr-2, spr-3, spt-16, spt-5, sptf-2, sptf-3,
sqd-1, sql-1, sqrd-1, sqv-3, sqv-6, srbc-58, srd-44, srdf-3, sre-23, srf-3, srh-16, srh-17, srh-170, srh-2, srh-267, srh-269, srh-76, srh-89, sri-5, srlf-36, srlf-7, srp-7, srpa-68, srpa-72, srpr-1.1,
srpr-1.2, srpr-2.1, srpr-2.2, srr-10, srrt-1, srt-39, srv-7, srx-21, srx-89, srz-62, srz-97, ssb-1, ssup-72, sta-1, stau-1, stc-1, sti-1, stl-1, stn-1, str-12, strl-1, strm-1, stt-3, sucl-1, suco-1,
suds-3, suf-1, sup-1, sup-17, sup-24, sup-28, sup-35, sup-36, sup-37, sup-39, sup-46, sup-5, sup-6, sup-7, supr-1, sur-2, sut-2, swd-2.2, swp-1, sws-1, swsn-1, swsn-3, swsn-4, swsn-6, swsn-7,
swsn-9, swt-1, swt-4, syd-2, syf-1, syf-2, sym-3, sym-4, symk-1, syp-2, sys-1, syx-5, szy-20, T01B4.4, T01B4.7, T01B4.8, T01B4.t1, T01B4.t4, T01B6.8, T01B6.9, T01B7.5, T01C1.9, T01C1.t1, T01C8.2, T01C8.9,
T01D3.3, T01D3.9, T01G1.t2, T01H3.2, T01H3.3, T01H3.7, T01H3.8, T02E1.9, T03A1.5, T03E6.13, T03E6.t1, T03F1.12, T03F7.14, T03F7.8, T03G6.5, T03G6.6, T03G6.t1, T04A8.17, T04A8.8, T04C10.7, T04C10.8, T04C12.11, T04C12.14, T04C12.15, T04C12.18,
T04C12.24, T04C12.27, T04C12.29, T04C12.31, T04C12.8, T04D3.5, T04D3.t2, T04D3.t4, T04F8.15, T04F8.2, T04F8.7, T04F8.t1, T04G9.6, T05A12.3, T05A12.4, T05A8.9, T05B11.10, T05C7.3, T05H10.1, T06C12.16, T06D8.11, T06D8.12, T06D8.17, T06D8.9, T06E8.2,
T06E8.4, T06E8.6, T06G6.13, T06G6.15, T06H11.17, T06H11.18, T06H11.t2, T07A9.12, T07A9.15, T07D3.12, T07D4.5, T07E3.4, T07F10.3, T07F12.1, T07F8.4, T07H6.t1, T07H6.t2, T08A9.15, T08A9.t1, T08B2.13, T08B2.t1, T08B6.64, T08G11.9, T08G5.18, T08G5.3,
T09A5.15, T09A5.17, T09A5.18, T09A5.20, T09B4.21, T09B4.5, T09B4.8, T09B9.4, T09F3.4, T10B10.11, T10B10.14, T10B10.4, T10B10.t1, T10B10.t2, T10B11.6, T10B5.13, T10B5.3, T10B5.4, T10B9.11, T10B9.12, T10C6.15, T10D4.6, T10E10.11, T10E9.2, T10E9.8,
T10G3.3, T11F1.10, T11G6.2, T11G6.4, T11G6.5, T12B5.16, T12B5.9, T12E12.44, T12G3.11, T13C5.6, T13G4.4, T13H2.9, T14B1.1, T14B4.3, T14B4.t1, T14F9.13, T14F9.16, T14F9.19, T14F9.2, T14F9.20, T14F9.t1, T14G11.1, T14G8.3, T15B12.t1, T15B7.15,
T16D1.t1, T16G1.18, T16G1.9, T18D3.1, T18D3.6, T18D3.9, T18D3.t1, T19A5.13, T19A5.8, T19A6.1, T19B4.8, T19B4.9, T19C3.11, T19C4.11, T19C4.12, T19C4.16, T19C4.t1, T19D7.11, T19E7.25, T19E7.29, T19F4.5, T19H5.4, T20B12.12, T20B12.3, T20D4.13,
T20F10.2, T20F7.1, T20G5.16, T21B4.18, T21B4.19, T21B4.20, T21B4.t1, T21E3.2, T21H8.8, T22A3.11, T22A3.t1, T22B7.7, T22C1.1, T22C1.11, T22C1.12, T22C1.17, T22C1.5, T22D1.19, T22E5.6, T22F3.2, T22F3.t2, T22F7.t1, T22G5.3, T23B12.6, T23C6.4,
T23E1.7, T23F1.8, T23F1.9, T23F1.t1, T23F1.t2, T23F11.10, T23F6.3, T23G11.11, T23G11.12, T23G4.127, T23H2.3, T23H4.t1, T24A11.7, T24A11.8, T24B8.12, T24B8.22, T24B8.7, T24D1.6, T24D3.2, T24D8.14, T24E12.13, T24F1.8, T24G10.2, T24H10.1, T24H10.11,
T24H10.4, T24H7.6, T25B6.10, T25B6.t2, T25C12.8, T25E4.3, T25E4.t1, T26A5.10, T26A8.6, T26C11.10, T26C11.4, T26C11.9, T26C11.t1, T26E3.13, T26E3.4, T26G10.1, T27A1.1, T27A3.12, T27A3.9, T27A8.8, T27D1.4, T27D12.10, T27D12.8, T27E9.2, T28B11.1,
T28B11.12, T28B11.13, T28B11.14, T28B11.17, T28B11.18, T28B4.14, T28B4.t1, T28B8.1, T28C12.12, T28C12.8, T28C6.8, T28D6.10, T28D6.13, T28D6.15, T28D6.5, T28D9.1, T28D9.11, T28D9.13, T28F2.1, T28F2.2, T28F2.t1, T28F4.1, T28F4.7, taf-10, taf-11.1,
taf-11.3, taf-12, taf-3, taf-4, taf-6.2, taf-7.2, taf-8, tag-123, tag-124, tag-131, tag-151, tag-266, tag-267, tag-280, tag-281, tag-294, tag-30, tag-322, tag-325, tag-340, tag-342, tag-353, tag-52, tag-65, tag-72,
tag-77, tam-1, tank-1, tap-1, tars-1, tasp-1, tatn-1, tba-2, tba-4, tbb-1, tbb-2, tbc-1, tbc-11, tbc-14, tbc-18, tbc-20, tbc-6, tbcb-1, tbcd-1, tbck-1, tbg-1, tcab-1, tcer-1, tctn-1, tdp-1,
tdpt-1, tebp-2, teg-1, tent-5, tex-2, tfg-1, tftc-1, tgn-38, tgs-1, thoc-3, thoc-5, thoc-7, thum-1, tiar-1, tiar-2, tif-1A, tig-2, tim-1, timm-17B.1, timm-23, tin-13, tin-44, tin-9.1, tin-9.2, tipn-1,
tir-1, tlf-1, tlk-1, tlp-1, tmbi-4, tmed-1, tmed-10, tmed-3, tmem-107, toc-1, toe-1, tofu-1, tofu-5, tom-1, tomm-20, tomm-40, top-2, tos-1, tost-1, tpa-1, tpan-1, tpp-2, tra-4, tram-1, trap-1,
trap-2, trap-3, trap-4, tre-1, tres-1, trm-1, trm-2A, trmt-10A, trpp-10, trpp-6, trpp-9, trr-1, trxr-1, try-3, try-5, tsn-1, tsp-12, tsp-21, tspo-1, tsr-2, ttc-36, ttc-37, ttc-4, ttc-5, ttc-7,
ttll-4, ttm-5, ttr-37, ttr-45, ttr-48, ttx-7, tub-2, tufm-1, tufm-2, twf-2, twk-10, twk-5, txbp-3, txdc-12.2, txdc-15, txdc-9, txt-5, tyms-1, tyr-3, uaf-2, uba-1, uba-2, uba-5, ubc-12, ubc-18,
ubc-19, ubc-25, ubc-3, ubc-6, ubc-7, ubc-9, ubh-4, ubl-5, ubq-1, ubq-2, ubql-1, ubr-4, ubr-5, ubxn-1, ubxn-2, ubxn-3, ubxn-6, ucr-1, ucr-2.1, ucr-2.2, uev-1, ufbp-1, ufc-1, ufd-1, ufd-2,
ufd-3, uggt-1, uggt-2, ugt-13, ugt-18, ugt-2, ugt-20, ugt-26, ugt-50, ugt-61, ugt-62, ugt-64, ugtp-1, umps-1, unc-1, unc-104, unc-108, unc-11, unc-112, unc-115, unc-116, unc-119, unc-14, unc-16, unc-18,
unc-23, unc-33, unc-36, unc-37, unc-40, unc-45, unc-50, unc-59, unc-60, unc-62, unc-69, unc-73, unc-76, unc-80, unc-84, unc-85, unc-94, uncp-18, upp-1, uri-1, urm-1, use-1, usp-14, usp-3, usp-33,
usp-39, usp-4, usp-48, usp-5, usp28, utp-20, uvs-1, vab-10, vang-1, vars-1, vbh-1, VC5.2, vdac-1, vem-1, VF15C11L.1, VF23B12L.1, vha-1, vha-12, vha-13, vha-14, vha-15, vha-16, vha-17, vha-19, vha-3,
vha-8, vha-9, vhp-1, vig-1, vnut-1, vpat-1, vpr-1, vps-13D, vps-2, vps-20, vps-24, vps-25, vps-26, vps-28, vps-32.1, vps-33.2, vps-35, vps-36, vps-37, vps-39, vps-4, vps-45, vps-50, vps-51, vps-52,
vps-60, vps-72, vrp-1, vtip-1, vwa-8, W01A11.7, W01C8.13, W01C8.5, W01C9.6, W01D2.3, W01D2.7, W01D2.8, W01D2.9, W01G7.4, W01H2.11, W02A2.9, W02B3.3, W02B3.8, W02C12.4, W02D3.4, W02D9.2, W02F12.4, W02G9.7, W02G9.9, W02G9.t1,
W02G9.t2, W02H3.t1, W02H5.11, W02H5.17, W02H5.2, W03A5.2, W03B1.9, W03C9.11, W03C9.5, W03C9.9, W03C9.t1, W03D8.2, W03F8.4, W03F9.1, W03G11.t1, W03H9.2, W04A8.1, W04A8.2, W04B5.3, W04B5.5, W04C9.2, W04C9.4, W04C9.6, W04D12.2, W04D2.14,
W04D2.4, W04D2.7, W05B2.8, W05B5.1, W05H12.4, W05H7.1, W05H9.4, W06A7.6, W06B11.7, W06B11.8, W06B11.9, W06D4.3, W06F12.8, W06H8.10, W06H8.12, W06H8.15, W06H8.16, W06H8.17, W06H8.5, W06H8.6, W06H8.9, W07E11.1, W07E11.7, W07E6.5, W08E12.7,
W08E3.4, W08F4.3, W08G11.6, W09B6.4, W09C5.1, W09D6.t1, W09D6.t2, W09G10.t1, W09G10.t3, W09H1.7, W10C8.12, W10C8.4, W10G11.23, W10G11.t1, W10G11.t2, wac-1.1, wah-1, wapl-1, WBGene00007069, WBGene00010429, WBGene00014038, WBGene00016041, WBGene00017915, WBGene00017953, WBGene00019083,
WBGene00195249, wbp-11, wbp-4, wdfy-3, wdr-20, wdr-23, wdr-46, wdr-48, wdr-5.1, wdr-5.2, wdr-5.3, wee-1.3, wht-3, wip-1, wrb-1, wrm-1, wrt-3, wshc-2, wshc-4, wts-1, wve-1, wwp-1, xbp-1, xbx-6, xdh-1,
xnd-1, xnp-1, xpa-1, xpb-1, xpg-1, xpo-1, xpo-3, xpo-7, xrep-4, Y102A11A.9, Y104H12A.t1, Y105C5A.1268, Y105C5A.1272, Y105C5A.24, Y105C5B.1419, Y105C5B.19, Y105C5B.9, Y105C5B.t1, Y105C5B.t2, Y105C5B.t3, Y105C5B.t4, Y105E8A.1, Y105E8A.20, Y105E8B.15, Y105E8B.7,
Y106G6D.5, Y106G6D.8, Y106G6E.7, Y106G6H.16, Y110A2AL.t2, Y110A7A.23, Y110A7A.24, Y111B2A.12, Y111B2A.25, Y111B2A.32, Y111B2A.33, Y111B2A.34, Y116A8C.50, Y116A8C.9, Y119C1A.1, Y119C1B.10, Y119D3B.12, Y119D3B.24, Y119D3B.t1, Y11D7A.10, Y15E3A.13, Y15E3A.5, Y15E3A.7, Y15E3A.8, Y17D7B.10,
Y17D7B.7, Y17D7C.3, Y17G7A.4, Y17G7B.18, Y17G9B.5, Y18D10A.3, Y18D10A.4, Y22D7AL.10, Y22D7AL.9, Y22D7AR.2, Y22F5A.11, Y22F5A.8, Y23H5A.9, Y23H5B.10, Y23H5B.7, Y24D9A.10, Y24D9A.6, Y24D9A.7, Y24D9A.9, Y24F12A.1, Y25C1A.8, Y25C1A.t1, Y25C1A.t2, Y2H9A.4, Y32B12B.2,
Y32G9A.13, Y32G9A.2, Y32H12A.8, Y34B4A.15, Y34B4A.7, Y34D9A.3, Y34D9A.8, Y37A1B.332, Y37A1B.333, Y37A1B.334, Y37A1B.335, Y37A1B.336, Y37A1B.337, Y37A1B.t1, Y37B11A.3, Y37B11A.5, Y37D8A.4, Y37E11AL.3, Y37E11AM.2, Y37E11C.3, Y37E3.20, Y37E3.21, Y37E3.22, Y37E3.27, Y37E3.29,
Y37F4.11, Y37F4.6, Y37F4.7, Y38A10A.10, Y38A10A.7, Y38A10A.8, Y38C1AA.1, Y38C1BA.1, Y38E10A.22, Y38E10A.24, Y38E10A.30, Y38E10A.33, Y38E10A.t1, Y38F2AL.10, Y38F2AL.12, Y38F2AL.8, Y38F2AR.12, Y38F2AR.14, Y38F2AR.16, Y39A1A.21, Y39A1A.22, Y39A1A.28, Y39A1A.29, Y39A1A.t1, Y39A3CL.3,
Y39A3CL.4, Y39A3CL.7, Y39B6A.13, Y39B6A.3, Y39B6A.34, Y39B6A.37, Y39B6A.43, Y39B6A.5, Y39B6A.70, Y39B6A.74, Y39B6A.t9, Y39E4B.10, Y39E4B.6, Y39G10AR.11, Y39G10AR.24, Y39G10AR.26, Y39G8B.1, Y39G8B.12, Y39G8B.2, Y40C5A.16, Y40C5A.17, Y40C5A.20, Y40C5A.21, Y41C4A.11, Y41C4A.17,
Y41C4A.23, Y41C4A.24, Y41C4A.9, Y41D4A.4, Y41D4A.6, Y41D4B.4, Y41E3.1, Y41E3.459, Y41E3.7, Y41E3.8, Y42H9AR.1, Y42H9AR.4, Y43D4A.5, Y43D4A.t1, Y43D4A.t2, Y43F4A.5, Y43F4A.6, Y43F4A.t1, Y43F4A.t2, Y43F4B.10, Y43F8B.2, Y43F8C.22, Y43F8C.3, Y43F8C.t6, Y45F10D.7,
Y45G12B.2, Y45G5AM.11, Y46E12BL.2, Y46E12BL.9, Y46G5A.18, Y46G5A.40, Y46H3D.9, Y47D3A.1, Y47D3A.14, Y47D3B.23, Y47D3B.24, Y47G6A.14, Y47G6A.3, Y47H9C.14, Y47H9C.8, Y48A6B.3, Y48A6C.4, Y48B6A.18, Y48B6A.21, Y48B6A.23, Y48C3A.20, Y48C3A.25, Y48G1C.8, Y48G8AL.13, Y48G8AL.17,
Y48G8AL.18, Y48G8AL.19, Y49A10A.2, Y49A3A.3, Y49E10.16, Y49E10.21, Y49E10.32, Y49E10.34, Y49E10.36, Y49E10.t1, Y49F6B.2, Y49F6B.8, Y4C6B.3, Y4C6B.98, Y4C6B.t1, Y50D4A.4, Y50D4C.10, Y50D4C.5, Y50D4C.9, Y51A2D.30, Y51H4A.939, Y51H4A.t4, Y51H7BR.9, Y51H7BR.t1, Y51H7C.3,
Y51H7C.7, Y52B11A.10, Y52B11A.19, Y52B11A.3, Y53C10A.17, Y53C10A.18, Y53C12A.12, Y53C12A.3, Y53C12A.t1, Y53C12B.1, Y53F4B.11, Y53F4B.39, Y53F4B.45, Y53F4B.47, Y53F4B.48, Y53F4B.54, Y53F4B.9, Y53G8AM.8, Y53G8AR.6, Y53G8AR.8, Y54E10A.10, Y54E10A.11, Y54E10BR.2, Y54E5A.5, Y54E5A.8,
Y54E5B.6, Y54F10AM.6, Y54F10AM.8, Y54F10BM.13, Y54F10BM.9, Y54G11A.17, Y54G11A.2, Y54G11A.7, Y54G2A.26, Y54G2A.28, Y54G2A.40, Y54G2A.44, Y54G2A.45, Y54G2A.58, Y54G2A.65, Y54G2A.66, Y54G2A.70, Y54G2A.t2, Y54G2A.t3, Y54G2A.t5, Y54G9A.17, Y55B1AR.2, Y55D9A.2, Y55F3AM.9, Y55F3AR.2,
Y55F3BR.1, Y55F3BR.15, Y55F3BR.16, Y55F3BR.17, Y55F3BR.19, Y55F3BR.6, Y55F3BR.9, Y55F3BR.t1, Y56A3A.31, Y56A3A.33, Y56A3A.37, Y56A3A.38, Y56A3A.7, Y57A10A.14, Y57A10A.38, Y57E12AL.1, Y57E12AL.6, Y57G11B.4, Y57G11B.t1, Y57G11C.1135, Y57G11C.1136, Y57G11C.1146, Y57G11C.22, Y57G11C.3, Y57G11C.33,
Y57G11C.5, Y57G7A.1, Y58A7A.5, Y59A8B.12, Y59A8B.24, Y59A8B.37, Y59C2A.3, Y59E1B.5, Y59E1B.t2, Y59E9AL.36, Y59H11AR.6, Y5F2A.3, Y60A3A.24, Y61A9LA.10, Y61A9LA.3, Y62E10A.20, Y62F5A.12, Y65B4A.8, Y65B4BR.10, Y66D12A.24, Y66D12A.7, Y67A10A.14, Y67D2.2, Y67D8A.6, Y67D8A.7,
Y67H2A.2, Y69A2AR.18, Y69A2AR.39, Y69A2AR.41, Y69A2AR.t2, Y69E1A.15, Y69H2.7, Y71A12B.30, Y71A12B.31, Y71D11A.7, Y71F9AL.19, Y71F9AL.21, Y71F9AL.9, Y71F9AM.7, Y71F9AR.7, Y71F9AR.9, Y71F9B.6, Y71F9B.9, Y71G12A.4, Y71G12B.10, Y71G12B.13, Y71G12B.30, Y71G12B.35, Y71G12B.37, Y71G12B.44,
Y71H10A.4, Y71H2AM.20, Y71H2AM.3, Y71H2AM.6, Y71H2B.8, Y73B3A.23, Y73B6BL.282, Y73B6BL.283, Y73B6BL.284, Y73B6BL.29, Y73B6BL.t1, Y73C8B.1, Y73C8B.2, Y73C8B.3, Y73C8B.5, Y73C8B.9, Y73E7A.1, Y73F8A.1160, Y73F8A.1162, Y73F8A.1165, Y73F8A.5, Y74C9A.6, Y75B12B.11, Y75B12B.12, Y75B12B.16,
Y75B8A.18, Y75B8A.19, Y75B8A.23, Y75B8A.31, Y75B8A.7, Y76A2B.10, Y76B12C.6, Y77E11A.7, Y79H2A.13, Y7A9D.62, Y7A9D.63, Y7A9D.65, Y7A9D.66, Y7A9D.t2, Y7A9D.t3, Y81G3A.1, Y82E9BR.19, Y82E9BR.27, Y82E9BR.3, Y82E9BR.30, Y82E9BR.t1, Y87G2A.1, Y87G2A.16, Y87G2A.18, Y87G2A.2,
Y87G2A.25, Y92H12A.8, Y92H12A.t1, Y92H12BM.1, Y92H12BR.2, Y92H12BR.3, Y94H6A.3, Y94H6A.5, Y97E10AL.4, Y97E10AR.1, Y97E10AR.6, Y97E10C.1, Y97E10C.t1, Y9C9A.111, yars-2, yif-1, yju-2, ymel-1, zak-1, ZC13.1, ZC204.14, ZC21.10, ZC239.6, ZC262.2, ZC328.5,
ZC373.5, ZC404.17, ZC412.12, ZC412.5, ZC412.t1, ZC412.t2, ZC434.4, ZC443.3, ZC443.8, ZC449.10, ZC449.t1, ZC455.t1, ZC47.8, ZC477.15, ZC477.3, ZC477.4, ZC506.1, ZC518.6, ZC8.6, zen-4, zfp-1, zfp-2, zfp-3, zfr-1, zhit-3,
zig-1, zig-7, zip-1, zip-12, zip-2, zip-3, zip-4, zip-9, zipt-1, zipt-11, zipt-7.2, zipt-9, ZK1010.10, ZK1067.10, ZK1067.t1, ZK1098.2, ZK1098.3, ZK1127.5, ZK1240.3, ZK1248.15, ZK1248.19, ZK1290.14, ZK1290.22, ZK1290.5, ZK1307.8,
ZK1320.9, ZK1321.4, ZK154.4, ZK154.5, ZK154.6, ZK154.8, ZK154.t3, ZK154.t5, ZK20.8, ZK20.9, ZK228.3, ZK228.t1, ZK265.10, ZK265.11, ZK285.2, ZK287.11, ZK287.12, ZK287.7, ZK377.13, ZK418.5, ZK484.10, ZK484.6, ZK484.9, ZK512.2, ZK512.4,
ZK512.8, ZK524.4, ZK546.18, ZK546.20, ZK563.8, ZK563.t1, ZK593.13, ZK593.14, ZK6.8, ZK622.1, ZK622.4, ZK622.6, ZK622.8, ZK622.t1, ZK632.10, ZK632.11, ZK632.9, ZK637.14, ZK637.6, ZK643.2, ZK643.5, ZK643.9, ZK678.11, ZK678.t1, ZK688.10,
ZK688.5, ZK688.7, ZK697.16, ZK783.8, ZK783.t1, ZK792.10, ZK795.2, ZK795.3, ZK816.3, ZK816.8, ZK816.9, ZK822.t1, ZK829.13, ZK829.7, ZK858.6, ZK899.1, ZK899.10, ZK899.9, ZK899.t1, ZK909.3, ZK945.12, ZK945.13, ZK970.10, ZK970.11, ZK973.15,
ZK973.8, ZK994.11, ZK994.7, ZK994.9, ZK994.t2, ZK994.t3, znf-207, znf-598, znf-706, znfx-1, zoo-1, ztf-13, ztf-17, ztf-27, ztf-3, ztf-7, ztf-9, zwl-1, zyg-1, zyg-11, zyg-8
